IRF4 (interferon regulatory factor 4)
Homo sapiens, ChEA3, ReMap ChIP-seq library

Content: genes near the strongest ChIP-seq peaks of the factor, merged over experiments

Putative targets (1454):
MT-ATP6, MT-ATP8, MT-TK, MT-CO3, MT-CO2, MT-TG, MT-TD, MT-TS1, MT-ND3, MT-TR, MT-ND4L, MT-CO1, MT-TY, MT-TC, MT-TN, MT-TA, MT-TW, MT-ND4, MT-ND2, MT-TM, MT-TQ, MT-TI, MT-TH, MT-ND1, MT-TS2,
MT-TL1, MT-TL2, MT-ND5, MT-RNR2, MT-TV, MT-ND6, MT-TE, MT-CYB, MT-RNR1, MT-TF, UBC, MIR5188, MT-TT, MT-TP, BTG2-DT, BTG2, H4C5, MALAT1, H2AC7, H2BC7, H3C4, H2BC8, H2AC8, IL10, IL19,
LINC01353, H2AC4, H3C2, NEAT1, H3C6, RN7SL473P, MIR4736, RN7SL600P, MIR142, H2BC3, H3C3, RNU6-487P, H1-3, CIITA, H4C2, H4C4, TSPOAP1, ADAMTSL4-AS1, RNU6-927P, H4C6, LINC02090, H1-2, MCL1, TSPOAP1-AS1, H4C7,
INPP4A, H4C1, ITGB7, H3C7, MIR612, DUSP22, LINC02332, H2BC9, GPR15, IL21R, TNFRSF13B, SLAMF7, H3C1, PTPN6, TRAC, CIMAP1B, RNU7-1, IRF1, TYMP, TRAJ1, C12orf57, TRAJ2, H3C8, BFSP2-AS1, H2BC10,
TRAJ3, CKS1B, SHC1, MIR4258, TRAJ4, BORCS6, HERPUD1, TRAJ5, CD44, TRAJ6, H4C8, TRAJ7, TRAJ9, H1-5, H3C11, MIR4750, MIR4530, H4C13, SCO2, TRAJ10, PLEKHG2, FLAD1, TRAJ11, MIR4505, TRAJ12,
H1-1, H2AC16, ANXA2R, TRAJ13, H2BC6, MIR623, PYGO2, ZFP36, TRAJ14, RHOH, CD48, BHLHE40-AS1, SUB1, BHLHE40, TRAJ16, MIR4257, B4GALT3, CHIT1, SLC15A4, PHF19, AKT1S1, PNKP, TBC1D17, TMEM107, TRAJ17,
IGKC, RNU6-497P, H2AC12, H2BC12, MIR3143, TRAJ18, AURKB, PBXIP1, ZNF592, MIR200CHG, TRAJ19, CD74, SNORD118, LINC02397, RNU2-60P, TRAJ20, MIR200C, H3C12, H2AC17, RN7SL466P, TRAJ21, H2BC17, MIR141, IGKJ5, NDUFS2,
TMEM109, RAC2, PCBP1-AS1, H4C12, IGKJ4, SUPT4H1, DUSP5, IGKJ3, SMAD3, SLC35B2, TRAJ22, VAMP2, IGKJ2, KLHL6-AS1, H2BC15, IGKJ1, H2AC15, ADAMTSL4, KDM6B, IRF4, PCBP1, TRAJ23, PER1, RNU6-563P, ADAMTS4,
TMSB4X, TRAJ24, KLHDC7B, H4C11, MACC1, CLDND1, KCNN4, TRAJ25, CASP8, TXNIP, DENND2D, VPS37B, TRAJ26, LENEP, MIR4647, DDIT4, DUSP12, H4C9, CFLAR, DDIT4-AS1, PPM1N, CLECL1, NFKBIE, TRAJ27, LINC01816,
RNU7-26P, TRAJ28, H3C10, MIR7850, IZUMO4, H2AC14, H2BC14, ETV3, MOB3A, ERCC1, H2AC13, RTN2, TMEM132A, H2BC13, LINC01962, USP3, TRAJ29, ZBTB7B, BLK, TRAJ30, MAPKAPK2, LY9, JUNB, LINC00996, CDKN1B,
H2BC5, MIR6088, RNU6-710P, TRAJ31, SCARNA12, ATN1, DUSP2, KLF6, SMG9, TRAJ32, LINC02205, TRAJ33, TMEM88, PRPF19, CCR7, GPR25, LINC00324, CXXC5, CXXC5-AS1, MEF2D, TRIM7, TRAJ34, CD86, IRF2BP2, CHI3L2,
GADD45B, H2AC11, DUSP10, RAB11FIP1, TRAJ35, ORAI2, KMT2B, RN7SL28P, H2BC11, HSP90AB1, KLHL6, LINC02288, MIR5684, LINC01348, H1-4, TRAJ36, ERN1, SNORA48, MIR1208, HMGN4, SNORD10, FOSB, SNORA67, CD68, RFTN1,
VASP, SYNGR2, TRAJ37, PPOX, MIR6883, EIF4A1, TNFRSF8, IL6R-AS1, LINC02324, RNU6-1262P, TLCD1, LINC02541, SGCA, ISCU, HJV, CCDC69, IL6R, CYB5D1, ATF4, TRAJ38, LINC02362, PPP1R9B, MIR6881, ATF5, FIBP,
SART3, LINC02255, NCAPH2, TRAF1, TRAJ39, SCYL1, CCDC85B, RN7SL121P, RN7SL116P, ST3GAL6-AS1, TNFSF9, C21orf91-OT1, PRDX2, NEK8, IL4I1, RN7SL2, LMF2, VOPP1, PDCD4, UBE2J1, NUP62, NDUFV2, RAB8A, ST3GAL6, TRIM41,
NABP1, RNU6-390P, IFNAR2, MIR4638, TAPBPL, MIR1181, CD27-AS1, TMEM154, TRAJ40, KDELR1, PDCD4-AS1, PTP4A2, HSH2D, CD69, ANKRD33B-AS1, TMEM151B, RNU7-45P, STK17B, XBP1, IL40, ST3GAL2, SEC11A, SCAMP4, TMSB10, LIMD1,
ADAT3, TRABD2A, TRAJ41, GDI2, FLOT2, PHB2, TRAJ42, LINC01852, LAPTM5, KCNA2, MPDU1, GRIN2D, EMG1, DHRS13, TRAJ43, ZBTB32, CSAD, INPP5D, PTOV1-AS2, ID3, SNORD4B, ASTL, SSTR3, TRAJ44, FCRLB,
ZNF740, PDE4A, SNORD42A, CDK6, E2F2, TRAJ45, MIR4687, ADRB2, CIRBP, STIM1, AHNAK, ARHGAP45, SPATA24, TRAJ46, APOLD1, GLRX, TRAJ47, MIR619, MIR548AC, PROB1, RN7SL329P, RPS16, SNORD4A, SIMALR, MGAT1,
IGLC7, IRF2BPL, GCSAM, PTMA, MAFF, SUPT5H, IFIT3, CTSW, DIAPH1, NCOA3, ITPKB-IT1, TRAJ48, CDC42BPG, MIR548O, ADAM19, CETP, IGLJ7, RNASEH2A, CD27, RN7SL692P, GPR19, MIR6738, SELPLG, SP110, TRAJ49,
RNU6-970P, RN7SL174P, TRAF4, PMVK, RNU6-522P, SLAMF1, MIR4751, SMG6-IT1, RN7SL470P, ATF6, CREB3L2, SPESP1, TRAJ50, GM2A, ITPKB-AS1, NEDD9, WIPI1, CDC37, SLC38A2, CEP128, RPS19BP1, AKR1D1, HIC1, FOSL1, PARP16,
RN7SL649P, PPFIBP2, SLC7A6, PRDM1, MZB1, DIPK1A, MIR4749, CHST15, ANP32A, PLA2G6, SNORD42B, CIRBP-AS1, FAM167A, LINC01775, ZNF710-AS1, IFNLR1, ZNF581, ZNF580, RN7SL328P, CCDC106, IGLJ6, MIR567, FYTTD1, DLGAP1-AS1, ABCA7,
TSHR, WNT10A, CD38, RNU6-506P, BTN3A2, RN7SL3, MED29, ANXA6, EEF2K, PAF1, HES7, TRAJ52, PLEK, USP21, EFEMP2, RNU6-565P, LINC01627, MIR1244-1, RNU5B-1, CSK, RN7SKP193, RCSD1, IGLC1, CIC, CLLU1-AS1,
B4GALT1-AS1, INAVA, UBALD2, RNU5A-1, LINC02265, MIR6747, ABHD17A, FOXO3, SLC25A19, NEMF, MIR4513, IER2, STX10, IGLJ1, RPL23A, HMOX1, B4GALT1, PRMT1, IGLJ2, PHF23, IGLC2, CCR5, PTOV1-AS1, SH3BP5, GABARAP,
CDC42SE2, IGLJ5, SSH1, LINC01686, HDAC3, RELL2, BAZ2A, PIM2, LINC01160, IST1, ATXN1L, USF1, FTL, COTL1, ISG20, MIR4645, RAPGEF1, MIR21, ADA, SENP3-EIF4A1, CCDC9, IGLJ3, EFNA4, LINC01063, IGLJ4,
LINC02363, SEMA4A, NRROS, PIGX, PTOV1, H2BC21, IGLC3, RHEX, GEMIN7, TRAJ53, MARK4, H2AC20, CD58, RN7SL709P, RNU6-454P, BMF-AS1, TNIP1, MAP3K5, MIR212, MIR4420, WDR74, RNU2-2, ALOXE3, MIDN, ZNF296,
DAO, SNORD59A, RAB34, AKIRIN2, PPM1M, ATP5F1B, TMEM268, RNU6-645P, BOLA1, TRAJ54, H2AC21, MIR132, HSP90B1, SOX15, TSTD1, ILDR1, RXFP4, DDR2, RGS16, IGLL5, CEP68, MIR3652, MDM4, SENP3, DNASE1L3,
SERPINB9P1, DVL2, CARINH, ABALON, RNU6-23P, PLEKHO1, LINC01215, VAMP1, LHFPL3-AS2, CYTIP, GPR137, CRTC2, BMF, FCER1G, TEX48, SYNGR4, ERF, TMEM143, MRPL24, MIR5092, POLR3GL, BBC3, MIR5571, CDKN1A, EFNA3,
PANDAR, LINC01554, ANKRD34A, NUGGC, MIR548H2, ZNF48, FABP5, C1QTNF6, MIR6737, TWF2, RNU6-450P, TCF3, THEMIS2, TRAF3IP3, BAD, MYL12B, ENO2, IRF3, FAM174C, CNTNAP1, RPL13A, NINJ2, EEF1G, QPCTL, LMNB2,
IRF2, SNRPD2, PLEKHH3, CAPN10-DT, CAPN10, TRAJ56, ARID1A, RNU7-14P, BCL2L12, CDK17, IL2RA, CAV1, SH2D3A, STX5, CXCR4, LY86, FGR, MRPL4, TRPV2, BCL2L1, TRAJ57, SNORD32A, WEE1, FLT3LG, IL10RA,
ODF1, VAV1, ZNF784, SNORD33, CFL1, ADAM15, ARID5A, DCPS, SNORD34, GTF2I, LINC01094, MIR3188, CCR10, SLC23A1, SNORD35A, SCARB1, CCR6, AMPD3, CREB3L4, ADORA3, RPS14, MIR4708, BCL9L, TRAJ58, ADM,
GEMIN7-AS1, PPP1R37, JUND, SP140, HASPIN, LINC02240, MREG, SLC39A1, IGLV3-1, UPK2, ISG20L2, HNRNPL, MYL11, IGLV4-3, BCL11A, MIR642A, RHOG, IGFLR1, METTL25B, LINC00847, CD28, PRKCB, SNHG15, CCM2, ANKMY1,
NCF2, LMNB1, TRAJ59, TIFA, MIEF1, LMNB1-DT, RNU6-451P, RN7SKP11, DLGAP1-AS2, MYL12A, RNU6-1224P, CNN2, ZNF217, ARRDC3, RN7SKP226, HEIH, TBC1D10B, PMAIP1, ALPK1, IER5, CCDC32, LINC01845, ZC3HAV1, MIR4312, SNHG25,
PRRT2, DCST1-AS1, SOCS1, SNORA9, ENO3, RPL18, SPHK2, SNORD104, MIATNB, ARHGAP30, PEX26, GALM, GIPR, NFKBIZ, TRAJ61, DBP, RNPEPL1, RMI2, KCNK4, TNFSF13, PFN1, MIR5088, PTPN1, ARRDC3-AS1, GSK3A,
CALHM3, CCDC88C, SNORA50C, NAPSA, RNU6-157P, RPS11, PAGR1, FAM174B, UAP1, KLF16, MIR3190, LINC01260, TMEM119, BMI1, RNASE4, ARL6IP5, RNU6-307P, ZBTB35, RHBDF2, ATG16L2, ANG, WBP2, ELP5, C11orf68, SASH3,
C2CD2L, DRAP1, RBM38, LINC01754, MUS81, IGF1, GLRX5, RN7SL688P, ELP3, SCARNA13, CFLAR-AS1, RNU6-792P, SPRED2, H2AX, RNU5F-1, KAZALD1, SUSD6, MKNK2, LINC02576, AKNA, TM7SF2, AEN, CCR9, TXNDC11, MAZ,
TUBB4A, AFF1, ZNHIT2, FMNL1, LINC00881, PIP5KL1, MBLAC1, UFC1, CD300A, BCL3, ACTB, FAM53B-AS1, MIR6076, CATSPERZ, SNORD35B, TMC6, MIR548S, PMF1, PMF1-BGLAP, CTDNEP1, HNRNPLL, HCG11, PRCC, RNU6-777P, FOXN3-AS1,
SLC2A5, OTUD5, GPRIN3, TAF6, CLEC16A, MDS2, CBX3, GPS2, CNPY4, ST6GALNAC4, SACK1E, U2AF2, KCNC3, PSENEN, SNHG10, PPAN-P2RY11, CACYBP, PPAN, PLEKHF2, EIF2AK3, NEURL1, SNORA73B, NUDT8, MIR8085, HNRNPA2B1,
GPBAR1, LINC02574, FAM43A, ANGPTL6, ARHGAP17, HEXIM1, ICAM1, F11R, DAD1, U2AF1L4, RUBCN, LINC00184, LINC01252, MRPL49, ATP5F1D, ESRRA, FKRP, RARG, RNU6-958P, MIR324, TAGAP, MIDEAS, FAU, MEF2C-AS1, STRN4,
RNU6-2, OAZ1, JSRP1, SNORD105, RIPOR1, DENND4B, CD37, SCYL3, AAMP, PNKD, SEPTIN1, EGR3, MBD2, TMEM259, JARID2-AS1, LOXL3, SNORA73A, NEURL4, TMC8, DOK1, JTB, RPS12, ADO, MVP, SPAG6,
RNU6-722P, COMMD3-BMI1, SYCE2, RN7SL311P, SNORD22, CCR2, HMBS, H2AC6, DPM2, RPUSD2, PPP1R13L, CLLU1, POLI, PIM1, MIR4492, PPCDC, H2BC4, VPS18, MIR5695, MIR6729, SERTAD2, POLR1G, NXF1, LIX1L, SYCE3,
UPF2, GPR160, C21orf91, SLC7A6OS, SLC25A11, PRMT7, MIAT, ADGRG5, CCDC117, ANKRD12, COMMD3, RNU6-194P, TMEM131, MIR5194, NDUFV2-AS1, RNU4ATAC15P, TBX10, SNORD30, ZFP36L1, NEURL3, NAB2, RN7SL499P, RNF167, RNU7-60P, NEMP1,
SNORA70, SNORD105B, F12, IL17A, TBC1D31, ANKRD16, CARM1, GRN, MYO9B, SLC35A2, RNU6-797P, SNORD101, IVNS1ABP, HAUS8, EHBP1L1, LINC02308, RNU6-204P, TMEM72-AS1, FBH1, DERL1, ARHGEF12, DEXI, MIR155, FFAR2, MIR4526,
RASSF4, SNORA37, LINC02455, MIR150, MIR1207, DCST2, DCST1, SH3BP1, MTDH, SNHG3, POLD4, ZFP36L2, MTHFD2, RNU4-90P, MARCHF9, RCC1, LINC02453, TRDV3, MIR6516, SCARNA16, NUAK2, CDK4, TXNDC5, MIF4GD, ACP5,
ZDHHC18, ATP5IF1, CD274, LINC01126, HEXB, SNORD28, LASP1, RNU6-118P, CD79A, MYO1G, DUSP28, TARBP1, APOBEC3H, CA11, BTBD19, ENC1, RN7SL8P, MIR7846, CYRIB, LINC01100, FCRL4, TNFRSF1B, CFAP54, EDEM1, DLG4,
P2RY11, BASP1-AS1, SNORD27, ARHGAP26-IT1, ZFAT, DNAJC8, LINC02029, RFC2, RN7SKP239, LGALS1, HFE, CYREN, TMPO, ITGAL, SLC15A3, SNORD26, LINC02202, TAB2-AS1, LSG1, FAM89B, HERPUD2, BIRC2, DENND3, CFAP45, MIR4259,
SNORD25, EHD1, MIR766, UBA3, CCDC102A, RN7SL211P, MIR6797, TPCN1, SYK, OGDH, DRC10, LSM4, TAGLN2, KHDC4, ODAD1, RN7SL385P, SH2D3C, SCIMP, SNHG1, EEF1A1, DYNLT4, NOD2, E2F3, SNORD100, RAB24,
PRELID1, SNORD96A, CYP11A1, SLC3A2, TK1, SBF2, DTX4, EBF1, LINC01077, PIK3R1, EMP3, RNA5SP302, USP6NL, IGF2R, SNORA24B, AFMID, SLC9C1, TNP2, TMPO-AS1, MAF1, SNHG20, SEC14L1, LINC00462, SNORA33, ZNF775,
MAN1A1, GRK6, FAM111A-DT, RASSF1-AS1, SNAI3, CLCF1, ST8SIA4, MIR3142HG, RN7SL836P, DDA1, LIN37, RNU2-52P, MIR6513, FAM111A, XXYLT1-AS2, EIF5A, SCD, RN7SL36P, MCM5, JARID2, FARSA-AS1, PTAFR, OVCA2, FRMD8, DPAGT1,
ORMDL3, ACAP1, CREM, SLC35E1, EML2, RNU7-169P, ZNRD2, RNF157, ZNRD2-DT, ZNF865, BATF, GYS1, PDXP, CHD9, POLR2E, SOCS3, UBB, TRIP10, CCR1, ABHD8, BIRC3, GFI1, MIR4280, CATSPERH, RUVBL2,
HEXIM2, RNU7-77P, PARP15, CDK9, VPS51, RNU6-502P, FARSA, MIR3960, CNR2, SPACA4, ZNF627, PLCB3, TBC1D7, METTL23, JMJD6, MIR6751, ELOF1, CCDC97, PLCG2, RNU7-181P, CXCL17, RNU6-752P, GPR108, LINC02354, SNORD95,
SEPHS2, PRDX1, PRKD2, PRCP, ARID3A, SLC18B1, NECTIN4, MXD3, RNU5D-1, ACY3, TYK2, CPOX, PFN3, KLHDC9, MPEG1, RNU6-919P, LIME1, FIRRE, RSPH1, MOB1A, LINC02413, WDR6, PRM1, FARP2, SLC37A1,
TUSC2, ACADVL, STK17A, AIP, TBXAS1, CASP10, LY75-CD302, MIR6514, MIR4437, LY75, CD47, SNORA70J, TMEM230, PPP1R14B, MIR6791, PDLIM7, SNX20, GIMAP8, PRM3, CYTH1, TIPARP-AS1, MSC, DCAF11, TMEM223, ST14,
NR4A2, HIPK2, NRL, SPCS1, BAX, LAMTOR4, RN7SL42P, BLNK, TIPARP, TNFRSF13C, CENPM, CD70, RASSF1, FBXL14, SLC6A16, CTSC, RNU6-952P, ZMYND10-AS1, ADPRH, NR1D1, RARA, ZC3H4, RNU1-88P, ITM2C, MFSD11,
SAE1, PROCA1, PRKCD, NR3C1, GLT8D1, LINC01588, MIR6782, RNVU1-6, ATXN7L3, MTG1, SLC1A4, SERTAD3, DNMT1, CALR, S1PR2, CTSE, HAVCR2, ITK, CHSY1, P2RX5, PLK3, RAB5IF, NLRP3, C9orf43, ZNF394,
C1orf162, POLE3, CAP1, CBARP, MIR636, IQCN, DDX47, MIR6748, MIR3925, SORL1, BACH2, TMEM179B, RNA5SP429, ATP1B1, PRM2, NR1H2, RHOC, HMMR, SERTAD1, P2RX5-TAX1BP3, RNA5SP474, DEPP1, LNPEP, NUDCD2, GPR55,
TMEM134, HSPA8, HDLBP, ZNF771, PKM, GGA1, TTYH2, CYC1, FBXL18, PIK3CD, MIR3137, CD226, LINCMD1, PLA2G15, CCDC194, ZKSCAN5, RIC1, PLAU, APOA2, MARCKS, CTBS, RNU4-38P, RDUR, SEPTIN2, LINC01719,
GPR18, RN7SL820P, SYVN1, TICAM2, NOL12, RHOV, BTN2A2, FCSK, PLCL2, LINC02245, RN7SL346P, EML2-AS1, ZEB1, SRSF3, GPR183, ZEB1-AS1, RN7SL288P, MLEC, MIR4322, SRSF2, MCM7, MAP3K1, PLA1A, STAT4, CD40,
SFN, PRR7, SKAP1, CCDC163, TRIM47, AP4M1, CMKLR1, MMACHC, WDR97, GREB1, ANO8, JAK2, GTPBP3, PIP4K2A, VIM-AS1, RPL23, TLR9, VIM, F2R, DLEU2, LIPE, KAT2B, MIR148A, SNAI3-AS1, ZFPL1,
ING1, RBM47, FIZ1, CDCA5, MIR6515, CLEC2D, TMEM131L, MVD, GALK1, VPS11, FAM221B, GATAD2A, FCER2, PIK3C2B, IKBKE, ARHGEF1, RNU5E-6P, PIK3CD-AS1, SHARPIN, SPIB, IGLV3-19, CCND2, MGAT3, SEMA4B, KCNIP2-AS1,
USP48, MAN2A1, TLNRD1, FMOD
